Disease: liver carcinoma
Species: Rattus norvegicus
Database: Alliance of Genome Resources disease annotations
Description: A liver cancer that has material basis in epithelial cells.
Identifier: DOID:686
Parent terms: is a carcinoma; is a liver cancer
Child terms with annotated genes: hepatocellular carcinoma (521)
Further genes annotated only to more specific terms: 517
Evidence codes: IAGP association of genotype and phenotype; IDA direct assay; IEA electronic annotation; IEP expression pattern

Associated genes (6):
- Nras (NRAS proto-oncogene, GTPase): marker via orthology, IEA based on NRAS (Hsa)
- Pdcd10 (programmed cell death 10): marker via orthology, IEA based on PDCD10 (Hsa)
- Hmbs (hydroxymethylbilane synthase): marker, IEP PMID:1781034
- Il10 (interleukin 10): implicated via orthology, IEA based on IL10 (Hsa)
- Hras (HRas proto-oncogene, GTPase): implicated, IDA PMID:3345576
- Atp7b (ATPase copper transporting beta): implicated, IAGP PMID:11509115; IAGP (Atp7b<hts>) PMID:11509115
